# organ system benign neoplasm

Organism: Xenopus tropicalis
Source: Alliance of Genome Resources disease annotations
Further genes annotated only to more specific terms: 410
Evidence codes: IEA electronic annotation

A benign neoplasm that is classified by the organ system from which it is arising from.

Associated genes (2):
- lats1 (large tumor suppressor kinase 1): implicated via orthology, IEA based on LATS1 (Hsa)
- lats2 (large tumor suppressor kinase 2): implicated via orthology, IEA based on LATS2 (Hsa)

Identifier: DOID:0060085
Parent terms: is a benign neoplasm; is a Neoplasms by Site
Child terms with annotated genes: respiratory system benign neoplasm (19); reproductive organ benign neoplasm (33); gastrointestinal system benign neoplasm (190); endocrine organ benign neoplasm (69); cardiovascular organ benign neoplasm (73); thoracic benign neoplasm (2); musculoskeletal system benign neoplasm (77); nervous system benign neoplasm (56); integumentary system benign neoplasm (43); urinary system benign neoplasm (3)
